Glomerulosclerosis (Disorder)
Homo sapiens, Harmonizome dataset DisGeNET Gene-Disease Associations

Link: https://www.disgenet.org/browser/0/1/0/C0178664
Set type: disease
Association: gene-disease associations curated from genetic association studies
Measurement: genetic association by data aggregation from genome-wide association and other genetic association studies

Genes (210):
ABCC11, ABCC8, ACE, ACE2, ACLY, ACTB, ACTN4, ADM, AGT, AGTR1, AGTR2, AHSA1, AIMP2, AKT2, ALB, ANGPT2, ANGPTL3, APOA2, APOB, APOC1, APOE, APOL1, ATL1, ATP6AP2, BCL2,
BMP6, BMP7, C3, CASP9, CCL2, CCN2, CCN3, CCNG2, CCR2, CD163, CD2AP, CD40LG, CD44, CDKN1B, CDKN1C, CDKN2A, CIB1, CIB2, CLCN5, CLU, COL1A2, COL3A1, COL4A5, COPB2, COQ2,
CRK, CRY1, CXCL12, CXCR4, DDIT3, DES, DLST, DLX5, DROSHA, EDA, EDN1, ELP1, ENG, ENPEP, ENTPD1, F2RL1, FAH, FASN, FH, FN1, GH1, GJA1, GNA12, GPX1, GRAP2,
HAVCR1, HDAC1, HDAC2, HDAC9, HGF, HHIP, HIF1A, ICAM1, IGFBP1, IL17A, IL18, IL1B, IL33, IL4, IL6, ISYNA1, ITGB4, KDR, KIF1B, KL, KLK1, LAGE3, LCAT, LCN2, LEPR,
LMX1B, LOXL2, MAGI2, MAPK1, MAPK14, MAPK3, MAT2B, MAX, MBL2, MCM3, MDH2, MEFV, MLXIPL, MMP1, MMP13, MMP2, MMP7, MMP9, MMRN1, MPO, MPV17, MTOR, MUC1, MYH9, MYOC,
NAGLU, NBAS, NLRP3, NOS2, NOTCH1, NOX5, NPHS1, NPHS2, NR1I2, NRP1, OGA, OLR1, OSGEP, PHB1, PLEC, PLEKHA7, PLG, PODXL, POLDIP2, POTEF, PPARG, PRKCA, PRKCB, PRRT2, PTGS2,
RAC1, RAP1B, RAPGEF2, RAPGEF5, RARA, REN, RET, RGS2, RNF19A, RNLS, ROS1, S100A4, S100A8, SALL1, SCARB2, SCN7A, SDHA, SDHAF2, SDHB, SDHC, SDHD, SERPINB2, SERPINE1, SIRT1, SIX2,
SLC25A11, SLC2A1, SLC52A1, SLC5A2, SMAD3, SMAD7, SOD2, SOS1, SPP1, ST3GAL4, STAT6, TAGLN, TBX1, TBX3, TGFB1, TGFBR1, TJP1, TMEM127, TNC, TNF, TNFSF13B, TP53RK, TPRKB, TRPC6, TXNRD3,
VAMP8, VAV2, VCAN, VEGFA, VHL, VIM, VNN1, VPS51, WT1, YY1
